WTIP (Homo sapiens): relations recorded in curated interaction databases

WTIP interacts with AGO1 (IntAct) [PMID 28683311]; AGO2 (IntAct) [PMID 28683311]; AGO3 (IntAct) [PMID 28683311]; AGO4 (IntAct) [PMID 28683311]; BRCA2 (BioGRID) [PMID 27535760]; CD2AP (HPRD) [PMID 14736876]; EGLN2 (BioGRID) [PMID 22286099]; EGLN3 (BioGRID) [PMID 22286099]; HNRNPH1 (BioGRID) [PMID 26760575]; LATS1 (BioGRID) [PMID 20303269]; LATS2 (IntAct/BioGRID) [PMID 20303269, 32707033]; NPM1 (BioGRID) [PMID 20133701]; NR3C1 (BioGRID) [PMID 27803151]; PML (BioGRID) [PMID 20133701]; PPP2R3A (IntAct/BioGRID) [PMID 28514442, 33961781]; RARA (BioGRID) [PMID 20133701]; SAV1 (BioGRID) [PMID 20303269]; SCRIB (IntAct) [PMID 29144123, 30126976]; TRIP6 (IntAct/BioGRID) [PMID 26186194, 28514442, 33961781]; VHL (BioGRID) [PMID 22286099]; WT1 (HPRD) [PMID 14736876].